Organism: Homo sapiens
Source: DSigDB
Evidence: PubChem bioassay activity

Targets (3):
- TNNC1 (troponin C1, slow skeletal and cardiac type)
- TNNT2 (troponin T2, cardiac type)
- TNNI3 (troponin I3, cardiac type)

Compound: MEMANTINE HYDROCHLORIDE
